Organism: Homo sapiens
Source: ChEA3 tissue library, ovary
Content: genes co-expressed with the factor in samples of this tissue

Co-expressed genes (300):
TWIST1, BAGE5, AC055876.1, DLX1, RP11-578F21.10, TBX1, TBX2, RBM17P4, STARD4, SHC1, PAX9, RP11-666A1.4, SIX1, MSX2P1, PTGER4P2, CTD-2587H24.1, PTGER4P3, EXTL1, SPACA5B, PPP1R14BP5, REXO1L11P, RP11-323I15.2, GOLGA2P1, MBD2, SYPL2,
RP5-854E16.2, HNRNPA1P2, MRPS36P2, KRTAP5-10, TEX15, KRTAP12-2, NEURL1B, RP11-746M1.2, STIP1P3, CTC-338M12.13, BECN2, AC136616.1, RPL12P28, MSTO2P, CCDC182, SNCB, RPS3AP44, RP11-104H15.12, POU5F1P6, RP11-404O13.4, DLX2, RPL7P3, RP11-746P2.5, MYOD1, ATP1A2,
RP11-206L10.17, RP11-1252D15.1, ZNF77, CH17-248H7.2, ARMC9, DIP2C, KRT8P18, LTK, HGF, SLC9A3P3, RP11-172C16.4, FOXK2, RSPH6A, LA16C-2F2.5, SOCS2, CALML6, H2BC19P, GLRA2, RP11-444E17.6, OR9A3P, LLNLF-136C3.1, SEPTIN14P8, MREGP1, NFYC, SIGLEC12,
DPPA3P3, SGCZ, RP11-325K19.6, RPA2P3, TUBG1P, NLGN2, RP11-108K14.8, RP11-12A20.12, RP11-335M9.1, AC104451.2, IP6K3, CALHM4, CDC50B, KCNH3, RP11-348H3.4, NMNAT1P2, ZSWIM6, SATB1, TRBV26OR9-2, CH17-232I21.1, C1QTNF2, UBE2Q2P11, RP1-272E8.2, ITPKA, RP11-776K3.1,
CTA-714B7.4, KRT18P7, HEATR9, RNASEH1P1, PLPP7, FOXJ3, HES6, RP11-368M16.9, FERMT2, EPOP, RIPPLY2, RP11-485O14.1, RP11-316E14.2, RP11-74D3.2, GUSBP4, RP1-272E8.1, HMGB1P14, RP11-340E6.1, RP11-160C18.5, OR6L1P, RP11-112N23.1, GNG8, DUX4L37, LHX8, NAP1L3,
RHOJ, RPS26P34, ABLIM2, LENEP, ID3, CTBP2P7, AC018696.1, NCAM2, DDX11L5, RBPMS2, CRACR2B, RP11-142L4.2, RP11-323I15.3, SEPHS1P6, ARF4P4, RP11-589M4.4, NR2F1, RP11-756P10.1, CEP128, AQP7P2, FAM166AP7, RP13-766D20.1, RP11-190G13.4, MEIOB, RSAD1,
PRSS51, GNG3, RP11-671M22.4, FBRS, FAM86B2, RP11-404K5.1, PWWP2AP1, PDE4D, GNA11, BANF1P2, RP11-326C3.16, EYA4, FAM156A, DDX43P3, SLC6A10P, SNX29, CARNS1, KCNQ2, RPL5P24, AC243734.1, RP11-763B22.11, RP11-93O17.1, THBS3, METAP1D, RPL29P14,
SKAP1, RDH10, SPRY2, RP1-228P16.7, PCDHB19P, CTC-559E9.9, TBX10, CBARP, AC016629.7, MAB21L2, B3GALT6, FAM86FP, LINGO4, RP11-263C16.2, KB-1433G4.1, DPYSL4, AQP7P3, RP11-1134I14.4, ACTN4P1, MYRFL, TIMP1, BTLA, MTND1P9, OR10Q2P, DUSP15,
HOXA6, PLPPR3, KIAA1549, MOB3A, RP11-492O8.1, ROCK1, ARK2C, GAL3ST3, FHL3, ZDHHC20P1, RP11-459D22.1, SRF, FBP2, FAM27B, RP11-274E7.2, AL355480.4, EME2, ISL2, MYBPH, ZNRF2P1, DIRAS1, CYP3A52P, FAM47A, GJA1, MED15P4,
OR7E148P, PGPEP1L, AC103563.4, MSRB3, RP11-746P2.3, USP17L8, COX7BP1, RP11-420K14.9, NES, UTF1, RP11-815J4.7, MIR1199, RP11-12A20.13, LBX1, NDUFA11, RPL35P8, LTBP4, RP11-476J6.1, HTR1F, JAM3, EVA1B, PYGO2, RPL12P42, CTD-2160D9.1, TTLL3,
TOE1, TBC1D3E, RP11-7F18.1, PTH2, ESRRB, RP11-494O16.3, ALDH1B1, RP11-348H3.5, CERS1, NF1P8, FKBP10, STIM2, WDR55, ANO3, ESPNL, RP5-1022E24.6, RP11-486O13.5, MAT2A, RP11-244N20.7, CCDC192, ATP8B2, EIF4EBP3, MAP3K14, AC010525.5, IRAK4,
CIMAP1D, DUX4L50, RP11-927P21.4, CTC-260E6.2, RP11-17M15.2, TYRP1, EFR3B, MMRN1, SAPCD2, CBX6, LIN7B, STK40, BRD2, LL0XNC01-240C2.1, ZCCHC2, RP11-777B9.4, PNMT, C20orf144, AC009477.7, DLG4, NAB2, RP11-649E7.8, RP11-1112G13.3, CCDC8, AL355480.1

Transcription factor: SOX8 (SRY-box transcription factor 8)
